Organism: Homo sapiens
Source: ChEA3 tissue library, liver
Content: genes co-expressed with the factor in samples of this tissue

Co-expressed genes (300):
CELSR1, FTO, HERC2P8, ASB3, HERC2P5, CLSTN2, CFAP54, GNRHR2, TMEM212, LMX1B, C4orf36, ZNF587, AFF3, ZNF814, ODF2L, ACBD7, PARP15, GSG1, ELAPOR1, LLNLR-304A6.2, NEDD4, MLPH, SYCP2, RP11-497H16.5, CYSLTR1,
ORC4, NBPF6, KB-1562D12.2, WNK4, RP13-213K19.1, CEP126, MUC16, SCGB2A2, FAM27E2, ZNF552, HNRNPA1P57, WDPCP, CPB1, BMPR1B, KLHL33, RP5-996D20.3, XKR9, ABCC11, RP11-153M7.3, TRPS1, SYT1, TTC6, PTPRT, NBPF4, SPC25,
HMGN1P36, GRAMD4P8, OPHN1, TBC1D8B, RP11-383B24.3, FSIP2, PATJ, TGIF1P1, IRX5, FRMPD3, NHSL2, RP11-188P8.3, ZNF91, PROB1, EEF1GP6, TFAP2A, FABP5P14, INSYN2A, RP11-346M5.1, SLC25A24P2, RP11-62L10.1, HTN1, SRARP, RAB6C, INPP5J,
CYP4Z2P, ARHGAP32, BCL2, RP11-543P15.1, C3orf52, SLC15A2, SPDEF, GATA3, CYP4F23P, RP11-692E14.1, PRR36, LONRF2, SFT2D2, MTND5P24, TBC1D9, MUC1, FAM241A, ATP9B, RP4-730D4.1, RP11-341G2.3, KPNA5, ITIH6, CTD-2046J7.1, RP11-402K9.1, ST6GALNAC2,
RP11-452D2.2, ASTN2, RASSF10, CAPN13, ERBB4, KRTAP4-16, MTND5P18, TCTN1, MIPOL1, RP11-281P11.1, ZNF587B, PKNOX2, COL28A1, MBOAT2, MTCL2, GYG2P1, RASEF, SRGAP3, AC012513.4, RP11-124L9.2, RET, CASZ1, ZNF793, KLF8, MTND5P19,
PIK3R3, SPTBN5, TP53I11, BCAS1, CDKL5, ZNF440, CELSR2, NPY1R, TMEM268, IGSF21, SMAD2, ANKMY1, ARHGAP40, PCDHA4, MRTFB, SYNE2, CCSER1, ZSCAN30, PDZD2, RUNX1, ZNF431, ARID2, SLC9A4, SLC4A8, SULT1B1,
MTND5P30, GLIPR1L2, SNX18P13, CIAPIN1P, THSD4, ARFGEF3, ZC3H11D, RP1, ASH1L, POTEI, TMEM63C, ANKRD20A11P, ZNF609, ZNF264, FAXC, RP11-216M21.1, RERE, TMEM182, CBFA2T2, PHC3, RP5-1000K24.2, FRK, RP11-124L9.1, MORC4, GRAMD4P3,
POLR2J3, SIPA1L3, GASK1B, SLC2A11, TMEM106A, EVL, MTND5P34, RHOT1P2, HNRNPA1P14, MAPT, CCDC117, KMT2D, PAICSP7, IGF1R, RPAP2, ZNF8, MED13L, SOD1P1, RP11-434D2.9, KCNC4, HNRNPA3P11, FAM227A, IZUMO2, PRLR, SHISA9,
TMEM45A, TNRC18P1, MXRA5, ABCC12, OTUD7B, CRYBB2P1, EP300, COL9A2, ZNF43, KIF16B, ZNF445, HCAR1, FGF5, ARID1A, LDHAL6CP, ARHGAP22, XRCC2, VPS13B, GABPB2, ADAM3A, AUTS2, OR4K12P, MNMIP1, CTD-2245F17.3, CRACR2A,
CACNA1D, SLC35E3, MTCO1P46, CYB5R5, CPLANE1, SRCAP, NSD3, ZNF329, INTU, LINC02898, PCLO, ZNF347, RP11-169L17.3, LA16C-431H6.6, TLE3, SLC35E2B, WTIP, ABCC5, MGAT4C, KIR3DX1, KDM4B, OR4F13P, REXO1L1P, KAT6B, AL023806.1,
NUFIP2, RAB30, BPTF, MECP2, NOPCHAP1, SYTL2, MTND3P6, RPS6KA5, ZNF135, LPP, RBM28, TCEAL3, RP11-98J23.1, ATP10B, RP11-19J5.1, SRGAP1, RILPL1, CHMP7, FMN1, CACNA2D2, PEX26, KAT6A, RAD17P1, ZNF652, TULP4,
ARHGEF38, AL049794.1, PDGFB, SPEN, PRR27, RP11-440G2.2, ZNF506, TPO, ZNF766, RP11-307A17.2, GRAMD4P1, RP11-184J23.2, ZNF827, ALDH3B2, RP11-1264N5.1, NBPF22P, NSD1, SPTLC2, UNC5C, MTND1P21, FGF7P1, MAST4, NAIP, ZNF562, ZNF107

Transcription factor: PBX1 (PBX homeobox 1)
